Transcription factor: HOXB6 (homeobox B6)
Species: Homo sapiens
Database: ChEA3 tissue library, fibroblast
Content: genes co-expressed with the factor in samples of this tissue

Co-expressed genes (300):
HOXB2, RTL8C, CARD16, MPG, S100A10, YIF1B, MYDGF, IGFBP6, GUK1, CAVIN3, TBCB, HOXB5, AKR7A2, GSTO1, YIF1A, S100A16, YWHAQ, EMP3, DNPH1, PSMB1, NDUFB10, CLTA, COPE, SH3BGRL3, S100A6,
RHOC, TMEM147, CYC1, RRAGA, HOXB3, DGCR6L, NDUFS8, METTL26, CLIC1, PFN1, PPP1R14A, PRELID1, NICOL1, CST3, NCBP2AS2, DAP, NDUFAB1, CD59, OVCA2, GNG5, HOXB7, S100A13, ELOVL1, TFG, EMC6,
SPR, LRRC17, MIF, TIMP1, CLMB, PYURF, TMSB4X, FAM32A, AC104451.2, ARPC2, TMEM160, SHISA5, RABAC1, TSPO, APRT, CD9, OST4, SMIM29, WNT16, SLC38A5, ANXA5, SLC25A1, ATRAID, DKK3, NAPRT,
LLNLR-285B5.1, RAB34, PRDX5, GLRX3, HSPB8, ARL2, FUCA2, PNMA1, AVPI1, SIGMAR1, LYPD1, LGALS3, ATP6V1F, NOP10, LDOC1, RTL8A, MTRNR2L12, TMEM35A, JTB, NPC2, ETHE1, MRPS26, GALNS, PRDX4, HEXB,
SLC35B2, NDUFA8, LMAN2, FCGRT, FTSJ1, GFUS, PRSS23, ELOF1, TCN2, JOSD2, C19orf33, SNRPD2, FLYWCH2, PDLIM4, GSTP1, TSPAN3, TMEM9B, PEF1, TM4SF1, MRPL55, SLC67A1, CCDC51, PSMA1, UBE2E3, TMSB10,
RNASET2, S100A3, ATP6V0B, NUBP2, PRAF2, SCAND1, TMEM205, PORCN, CNN3, DCTN3, ARRDC1, NDUFA13, PPT2, STX10, MLF2, SNX3, UBB, DPM2, ZNF706, TIMM23, WLS, KRT10, SLC39A3, DOLK, LAMTOR5,
NDUFB8, WDR18, CAMK1, CIAO2B, MRPS34, AC004556.1, CNBP, SDF2L1, EIF5A, PSMD13, TPST2, FAM174C, GTF3A, SHARPIN, GPX4, S100A11, YIPF3, CTSA, TAX1BP3, RAB1A, DDOST, FAM174A, DCTN6, TMEM150A, RNASEK,
PSMA7, CLU, SARAF, LAMTOR2, ARF1, BBLN, KDELR2, CDO1, SCCPDH, NHP2, F2R, PEPD, PSMC4, CHCHD2, INPP1, APMAP, NAAA, DAD1, PSMD4, YDJC, ZDHHC16, SERINC2, TSSC4, HYAL2, NME4,
ACOT7, NDUFS5, PDCD6, AP3S1, PIGT, EID1, PSMD10, NDUFB7, PPA1, UQCRC1, PLK2, KTI12, ARPC5, ATP6AP2, PSMD14, WDR83OS, TMEM179B, EDEM2, EMC4, POLDIP2, RPS15, TNFSF4, UQCRQ, FKBP1A, SCAMP3,
CCN2, FHL3, MRPL36, LAPTM4A, GLRX2, HOXB8, RAMP3, NAGK, ZNF511, PSPHP1, INPP5K, NT5C, CHMP6, PLEKHF1, TMEM120A, TMEM141, MRPL34, PUSL1, CARD19, TAGLN2, COX8A, NXT1, GSTT2B, GAMT, COMMD7,
NUDT14, CUEDC2, HSPBP1, ATP5F1D, HNRNPH2, RPS19BP1, B4GALT7, MRPL28, MPV17, LURAP1L, MYL6, RCE1, PPIB, VMA22, NME2, ARL6IP4, TSEN34, GABARAPL2, CLPP, SHISA4, CASTOR1, CIB1, SPATC1L, CREB3, SLC35A4,
RBP4, METTL27, VDAC2, TBC1D2, PCMT1, SBDS, UBE2J2, C18orf32, MPDU1, SDHAF1, ATP6AP1, MRPL41, NME3, TNFRSF12A, PDCD5, ISCU, HIGD2A, ECM1, ISCA2, MRPL37, STK17A, FST, SLC25A39, ABI3, SLC61A1
